# synaptic target inhibition

Organism: Drosophila melanogaster
Source: Gene Ontology annotations
Aspect: biological process
Evidence codes: IGI genetic interaction; IMP mutant phenotype

The process in which a neuronal cell in a multicellular organism recognizes chemorepellent signals that inhibit its growth toward the source.

Genes annotated directly (15):
- beat-IIIc (beaten path IIIc): involved in, IMP PMID:17764943
- CG6867 (uncharacterized protein): involved in, IMP PMID:17764943
- Drl-2 (Derailed 2): involved in, IMP PMID:17764943
- dsh (dishevelled): involved in, IMP PMID:17764943
- fz2 (frizzled 2): involved in, IMP PMID:17764943
- Glt (Glutactin): involved in, IMP PMID:17764943
- Lsp2 (Larval serum protein 2): involved in, IMP PMID:17764943
- Ptp69D (Protein tyrosine phosphatase 69D): involved in, IMP PMID:27780041
- robo2 (roundabout 2): involved in, IGI with robo3 PMID:27780041
- robo3 (roundabout 3): involved in, IGI with robo2 PMID:27780041; IMP PMID:27780041
- Sema2a (Semaphorin 2a): involved in, IMP PMID:10218152; IMP PMID:21521614
- sli (slit): involved in, IMP PMID:27780041
- Sulf1 (Sulfated): involved in, IMP PMID:17764943
- Tl (Toll): involved in, IMP PMID:20504957
- Wnt4 (Wnt oncogene analog 4): involved in, IMP PMID:17764943

Identifier: GO:0016201
Parent terms: is a negative chemotaxis; part of synaptic target recognition
